GO term: prefoldin complex
Species: Rattus norvegicus
Database: Gene Ontology annotations
Description: A multisubunit chaperone that is capable of delivering unfolded proteins to cytosolic chaperonin, which it acts as a cofactor for. In humans, the complex is a heterohexamer of two PFD-alpha and four PFD-beta type subunits. In Saccharomyces cerevisiae, it also acts in the nucleus to regulate the rate of elongation by RNA polymerase II via a direct effect on histone dynamics.
Identifier: GO:0016272
Parent terms: is a protein-containing complex
Aspect: cellular component
Evidence codes: IBA biological aspect of ancestor; IEA electronic annotation; ISO sequence orthology

Genes annotated directly (7):
- Pfdn2 (prefoldin subunit 2): part of, IEA; IBA; ISO
- Pfdn6-ps1 (prefoldin subunit 6, pseudogene 1): part of, IEA; IBA
- Pfdn1 (prefoldin subunit 1): part of, IEA; ISO
- Pfdn6 (prefoldin subunit 6): part of, IEA; IBA; ISO
- Pfdn5 (prefoldin subunit 5): part of, IEA; IBA; ISO
- Pdrg1 (p53 and DNA damage regulated 1): part of, IEA
- Pfdn4 (prefoldin subunit 4): part of, IEA; ISO
